Organism: Homo sapiens
Source: DIANA-TarBase v9 (part 1 of 5)

Targets supported by CLASH (3):
ZNF280C MSL3 ATP5F1C

Targets supported by CLASH, HITS-CLIP (1):
- PCDHGB4 (protocadherin gamma subfamily B, 4)

Targets supported by CLASH, HITS-CLIP, Microarrays (1):
TIMP3

Targets supported by CLASH, HITS-CLIP, Microarrays, PAR-CLIP (4):
ACTB, KPNA1, NUP98, XPO4

Targets supported by CLASH, HITS-CLIP, Microarrays, PAR-CLIP, RNA-Seq, pSILAC (1):
- KCNN4 (potassium calcium-activated channel subfamily N member 4)

Targets supported by CLASH, HITS-CLIP, Microarrays, PAR-CLIP, RNA-Seq, pSILAC, qCLASH (2):
PSAT1, TTLL12

Targets supported by CLASH, HITS-CLIP, Microarrays, PAR-CLIP, pSILAC (1):
- DNAAF5 (dynein axonemal assembly factor 5)

Targets supported by CLASH, HITS-CLIP, Microarrays, PAR-CLIP, qCLASH (2):
- CNN3 (calponin 3)
- KRT18 (keratin 18)

Targets supported by CLASH, HITS-CLIP, PAR-CLIP (3):
- CTSD (cathepsin D)
- SMARCA4 (SWI/SNF related BAF chromatin remodeling complex subunit ATPase 4)
- UBE2Z (ubiquitin conjugating enzyme E2 Z)

Targets supported by CLASH, HITS-CLIP, PAR-CLIP, RNA-Seq, qCLASH (1):
H2AX

Targets supported by CLASH, HITS-CLIP, PAR-CLIP, pSILAC, qCLASH (2):
RPLP0, TRAP1

Targets supported by CLASH, HITS-CLIP, PAR-CLIP, qCLASH (9):
- LAPTM4B (lysosomal protein transmembrane 4 beta)
- CLTC (clathrin heavy chain)
- SF3B3 (splicing factor 3b subunit 3)
- RAN (RAN, member RAS oncogene family)
- GOT2 (glutamic-oxaloacetic transaminase 2)
- H1-2 (H1.2 linker histone, cluster member)
- SON (SON DNA and RNA binding protein)
- GTPBP4 (GTP binding protein 4)
- BAZ1B (bromodomain adjacent to zinc finger domain 1B)

Targets supported by CLASH, HITS-CLIP, qCLASH (3):
AKAP12 GOLGA7 DHX38

Targets supported by CLASH, Microarrays (1):
- HNRNPL (heterogeneous nuclear ribonucleoprotein L)

Targets supported by CLASH, Microarrays, PAR-CLIP, qCLASH (1):
- AREG (amphiregulin)

Targets supported by CLASH, PAR-CLIP (2):
IGSF1, BRAT1

Targets supported by CLASH, PAR-CLIP, qCLASH (1):
LRP5

Targets supported by CLASH, qCLASH (1):
- ZFPL1 (zinc finger protein like 1)

Targets supported by Chimeric fragments, HITS-CLIP, Microarrays (1):
- ARHGAP12 (Rho GTPase activating protein 12)

Targets supported by Chimeric fragments, HITS-CLIP, Microarrays, PAR-CLIP (3):
- CD2AP (CD2 associated protein)
- RNF144B (ring finger protein 144B)
- SHOC2 (SHOC2 leucine rich repeat scaffold protein)

Targets supported by Chimeric fragments, HITS-CLIP, Microarrays, PAR-CLIP, RNA-Seq, pSILAC (1):
- CSDE1 (cold shock domain containing E1)

Targets supported by Chimeric fragments, HITS-CLIP, Microarrays, PAR-CLIP, RNA-Seq, pSILAC, qCLASH (1):
- ALG3 (ALG3 alpha-1,3- mannosyltransferase)

Targets supported by Chimeric fragments, HITS-CLIP, Microarrays, PAR-CLIP, RNA-Seq, qCLASH (1):
- GABARAPL1 (GABA type A receptor associated protein like 1)

Targets supported by Chimeric fragments, HITS-CLIP, Microarrays, PAR-CLIP, pSILAC, qCLASH (1):
- IPO7 (importin 7)

Targets supported by Chimeric fragments, HITS-CLIP, PAR-CLIP (7):
- PRR14L (proline rich 14 like)
- G3BP1 (G3BP stress granule assembly factor 1)
- TRRAP (transformation/transcription domain associated protein)
- UBTF (upstream binding transcription factor)
- RFFL (ring finger and FYVE like domain containing E3 ubiquitin protein ligase)
- PTPN14 (protein tyrosine phosphatase non-receptor type 14)
- FAM171B (family with sequence similarity 171 member B)

Targets supported by Chimeric fragments, HITS-CLIP, PAR-CLIP, qCLASH (4):
- CCNT2 (cyclin T2)
- EFCAB14 (EF-hand calcium binding domain 14)
- RNF168 (ring finger protein 168)
- ZFP91 (ZFP91 zinc finger protein, atypical E3 ubiquitin ligase)

Targets supported by Chimeric fragments, HITS-CLIP, qCLASH (1):
DYNC2H1

Targets supported by Chimeric fragments, Microarrays, PAR-CLIP, pSILAC (1):
- DDX3X (DEAD-box helicase 3 X-linked)

Targets supported by Chimeric fragments, PAR-CLIP (1):
- SERTAD2 (SERTA domain containing 2)

Targets supported by Chimeric fragments, PAR-CLIP, RNA-Seq (1):
- RCE1 (Ras converting CAAX endopeptidase 1)

Targets supported by Chimeric fragments, qCLASH (1):
PROSER3

Targets supported by HITS-CLIP (2337):
ZNF34, TXNRD3, MVP, CES4A, ADCK1, NUP88, VSTM2A, MCOLN3, SIDT2, DORIP1, IL1RAP, NR2C2AP, SIAH2, VPS36, MAPKBP1, EID1, DGKI, PLAC8, IFT70A, NRARP, RING1, GPATCH11, DNALI1, NEDD1, AHRR,
PJA1, CNTNAP4, ENPP1, EHF, SLC22A17, CSF3, NSG1, KIRREL3, DGKB, C8orf44-SGK3, LRP11, SIL1, IRS4, DUSP16, AGPAT4, MTURN, NCBP3, TMEM218, EXOSC9, PPHLN1, LCLAT1, ULK2, ENSG00000272617, PTRHD1, ABCD2,
MRPS21, FIP1L1, THBS3, BORCS8-MEF2B, ANKRD26, ZBTB11, KDM6A, TGS1, ITSN2, EFNA2, SRR, PLXDC2, SPRYD7, CDYL2, PPP1R9A, SAMD11, HEPACAM, USP54, TBC1D25, FMN1, ACOT13, BIN1, FANK1, CIBAR1, VWA5B2,
PLD3, CHDH, TSPYL1, ENSG00000288710, AGAP5, SP5, ENSG00000288725, MAMSTR, HAUS4, TRANK1, PROX1, MAP3K20, DHCR7, ENOSF1, DRD1, CCN2, CISD1, SARDH, IPMK, ZNF469, TRIM9, DOCK4, HROB, SLC13A5, CDH11,
MRE11, RAP1GAP, C1QL4, TCEANC, FAM107B, AFF3, FBXO46, SPARCL1, RETREG1, RASSF2, FOXO4, SLC49A4, TRABD2B, RC3H1, POLR2C, HECW2, ACTN2, IFT20, GIMAP8, ASPA, GABRB2, ECEL1, TOM1L2, CYLD, PIK3CB,
ENSG00000266997, RALY, STUB1, CYP46A1, AK5, MICAL1, TDRD1, HGD, CORO7-PAM16, PLP1, RAB11FIP3, IER5, KDELR3, SETBP1, ENSG00000277971, SMG6, TLNRD1, TMEM223, PES1, MTHFD2L, CTHRC1, ABLIM3, ISCA2, ATAD1, ST7L,
WWC3, ZNF410, MRM1, CTNNAL1, PLCB1, GRAMD2A, RUNX2, TMEM121, ENSG00000258461, HRH4, CSMD3, ROBO2, SEC31B, DPH7, FAM193A, PPP1R3B, ASAP3, TRAPPC2B, SRRM4, PLEKHO1, RIC3, VWF, MTUS2, NPFFR1, SELENOM,
PCDHA7, HABP4, RPS6KA6, SYT16, KCND3, RXFP4, NFKBIL1, TAOK3, KCTD10, AMOT, ENSG00000259171, SNAP91, ZMYM4, EDA, HMGB3, FGF14, DPYD, PAQR9, CFDP1, AMBP, ENSG00000284773, FAM181A, LRP1B, COPS6, TMEM276-ZFTRAF1,
HHATL, ZNF664, MED12L, CCDC22, ABCD4, SLC35E3, INTS14, ADCY3, PACSIN1, LUM, NAALAD2, TCF15, KLF12, SEMA4D, MEIS2, SLC24A2, ZDHHC14, SACK1G, TMEM106B, UNC5A, S1PR5, DOLK, ZNHIT1, ERCC5, SCN3B,
CSF2, TNFRSF1B, EXOSC2, E2F8, PRKAA2, TAS2R4, ENSG00000272822, SGIP1, FZD3, EVC, SLC6A1, KCNH6, NUDT16, GALNT10, IMMT, TSNAX, PLA2G4C, REEP4, MTMR12, OPRM1, PGBD1, CPA1, ADAMTS19, ENPP5, HAUS7,
AGGF1, EIF2B3, RAD51D, ZNF292, DLGAP2, PRRC2B, ZBTB46, PPM1L, NDRG4, EFEMP2, PRDX1, SLC4A11, RTN2, ATP2B3, TTYH1, GAP43, RRAGB, QPCTL, BUD13, NYAP1, AP5M1, NRXN2, ACSS1, SLC7A14, ENSG00000284820,
ATG14, TPCN2, FXYD6, PRR5, TANC2, ARPC4-TTLL3, STX3, ATP2B2, GNPNAT1, MYL12A, RECQL5, ERG, SPECC1L, WIF1, DENND4A, F5, OPCML, PCF11, PIEZO2, FOXN3, SPATC1L, NMT2, SMTNL2, CHRNB2, PRR15L,
USP9Y, TRPM7, BRMS1L, RANGRF, VPS26A, RXRG, MIF4GD, CCDC61, RGS12, PLD2, RHBDL3, POLR2M, MPND, ATP7A, PCDHA6, RNF5, GPN1, ENSG00000285542, ENSG00000285947, ADH1B, MFAP1, CABYR, ANKRD39, PURG, COLGALT2,
SLC34A1, FBXO42, EML5, STX1B, SLC16A9, UQCC1, MEF2A, NLRP3, PCIF1, WDR41, FOXC1, PTPN11, SMIM14, MAP3K12, ATP8B4, CACNG8, ENSG00000283761, ALPK2, RAMP3, TSPYL5, OPHN1, PHGDH, DGCR8, PPFIA2, PCDHGB5,
PIK3R4, MOBP, URB1, NOVA2, LIX1L, HLTF, OLFM1, RET, SAXO6, SFXN2, STXBP1, TARBP1, MT1G, CNKSR2, MMP1, SGCG, ABI3BP, HSPA1L, MAPK8IP3, USP45, PCSK9, ADAM22, MAP3K7CL, AASDH, MRPS28,
NEK6, PCDHAC2, GPR25, HEXB, GPRIN1, MAEA, HIPK3, MAU2, SLC12A5, CDKL2, PPP1R13B, IKZF1, SYT13, UBA2, SLIT3, HMBS, ZNF333, MACIR, PCDHB8, FAM187A, NTM, RALGAPA1, GRIA3, HDAC6, SLC30A3,
FANCF, CAMKV, RAP2B, TKTL1, ROBO4, ENSG00000285982, KIAA0040, FARSB, ENSG00000273259, CHRM5, SLC4A3, BEX1, OVOL1, TM9SF1, CRBN, RXYLT1, SLC25A15, ZNF428, ADO, FRRS1L, TRPM6, UBE2Q2, ENSG00000284776, CD83, CRYM,
TIAM2, VPS37C, NRBP2, MYO15B, ITGA1, NRXN1, KLF14, IDH3B, BATF3, TLN2, SUPT3H, PDCD6-AHRR, ZNF2, UBE2E2, LINGO2, ACOT7, SLC10A7, IL13RA1, ZNF606, SLAIN1, RWDD1, PARG, ENSG00000288674, CD93, PRKCB,
OBSCN, SNW1, PPM1K, FAM114A1, UGP2, PCDHB14, CLMP, ARRDC2, OSBPL1A, URI1, PIAS3, STMN2, IPCEF1, ENSG00000273734, JAM3, CERS1, RCOR3, PRELID1, CHKA, WWOX, UNC45B, LMF1, TMEM256-PLSCR3, LEAP2, HNRNPH2,
GTF3A, SLC5A10, SPTBN5, RBM42, USP30, DDX19B, CELF4, MAP2K6, FRMPD3, GREB1, HIP1, ENSG00000273088, ATP5MGL, DBI, POU3F2, H2BC15, PTPDC1, MAP4K4, MMUT, ANKRD30B, NCOA1, EXOC4, NT5C2, KSR2, ENSG00000290230,
ABAT, POMGNT1, UNC80, WNT11, MAST4, ALG8, GRK4, LOXL4, CSTA, ELFN1, AHI1, ZNF891, PCDHA3, HOXA5, ENSG00000269026, CNOT9, LRCH2, NMNAT2, IRGQ, WNT10B, DYNC1I1, OSBPL9, CDO1, GAK, PCDHA12,
UBL4A, HCRTR2, DDX46, GPR135, CLVS2, GAD1, NDRG2, ENSG00000283782, DYNC1LI1, SPICE1, RAB9B, SALL4, GINS4, ARL10, ZNF180, NCBP2AS2, ALPP, KANK2, XIRP2, EGFL7, SCRN1, AAMP, TRIT1, STX8, MYLK,
GDF1, ENSG00000255835, DPYSL5, PAQR8, ENSG00000259900, ANKRD49, RPL3L, SCD5, ERBB3, RPS26, PIH1D1, TICAM1, CAPN3, GTF2F2, RBM18, CTBS, KYAT1, F8, NDUFC1, DZIP3, BRIP1, CWF19L2, SAMD14, RAE1, PAN2,
GSAP, ENSG00000285839, PBX1, ST6GALNAC3, NUDT12, AFF2, ELP1, TAGLN3, MRAS, EXOC6B, TRPC4, PLAT, SEMA4F, UBP1, C5, CFAP410, ZC2HC1A, NIBAN1, OXTR, TOX3, PXDN, GABRG3, SLC25A3, PLD1, OXR1,
ABLIM1, PRICKLE4, FDFT1, ACSM2B, LYRM9, QPRT, ERVK3-1, ENSG00000289027, ENSG00000269242, RHPN1, APBB1, INVS, GUCY1A2, NBAS, PCDHGA11, VWA2, C3orf70, ENSG00000283321, P4HTM, ENSG00000288699, LPP, VCAN, CCDC144A, CLTCL1, HRK,
ACHE, MUC5AC, ENSG00000267261, PLPPR1, HTR1A, ENSG00000276418, GET1, PCDH8, DNAAF19, DIP2A, TMEM130, AFAP1, COMMD5, FUCA1, INHBB, EIF4A1, NUP107, CD79B, GHR, USP40, CEP250, KDM4C, SHC3, LRSAM1, TMED1,
H6PD, NRAP, NAPEPLD, FUS, GPR88, GK5, ENPP6, ACTR8, PTPRN2, DISP2, PCSK1N, AFDN, SMARCAL1, ABHD14A, WTAP, NPTXR, PRKAR1B, SLC8A1, IGSF9B, PPM1F, GLT8D2, EDNRA, PLEKHG4B, TMX4, DOCK7,
PNOC, CHRM2, TRAF2, SLC35E4, EGFL6, SVEP1, EML2, SLC25A40, TMEM240, C1QC, ZBTB8A, TMEM243, SLC32A1, ASTN1, CCSER1, KIAA0586, HLF, ENSG00000254673, ENSG00000289791, SOX11, ENSG00000255330, DPM3, FLT1, PRMT7, NELL2,
GLMP, ANKZF1, FLRT2, DCTN1, TRMT2B, STAU2, GATB, RTKN, C1QL3, DUSP18, NALCN, TPRG1, DOCK9, TTC12, CYBRD1, P4HA3, SYT14, DENND10, WSCD1, INTS8, ITGA7, IFNLR1, PCDHGB7, SPTSSB, PTER,
CTSL, RXFP3, PHLDB1, CTU2, RNF41, CDKN2D, FAM20A, TCEAL4, PNRC2, STARD4, GALK2, GPCPD1, MXD4, SMC1B, NAT9, NTSR2, SLITRK1, ENPP2, PXYLP1, CCIN, KLC4, ADAMTS16, MPPE1, RIMBP2, SYNDIG1,
RANBP17, LENG1, UBA3, ZEB2, SNX10, TCTN2, ENSG00000288550, BLTP3B, RABGAP1L, GPR153, GRAMD1B, BPIFB2, PCDHGB2, DHRS4L2, ACO1, AMZ2, VTCN1, PRRG4, ZNF862, CHRM1, KBTBD3, GPC2, GANC, ZNF805, NAGK,
SUMO2, TAC3, UBE2G2, TULP3, WDR17, ATP8B2, RPL32, PCDHB3, KCNT1, UBE2NL, HSPA14, PLPPR4, ALDH4A1, RBCK1, SRPK2, MPC1, ENSG00000266302, SUMF2, TIPE1, SLC27A3, KCNH8, LOC128092252, RAI14, AKAP1, WDR83,
KBTBD11, CTIF, ZBED1, CTDSPL2, APOD, LRRC28, ZNF655, NEGR1, ARHGAP39, NPTX2, B9D2, LYST, TCEAL7, BBX, MMS22L, PMF1, DUS2, FAM234B, GRIN1, SLC1A4, IHH, ZMYND11, MEST, PTPRD, SEPT5-GP1BB,
CALHM1, ENSG00000288636, GABRG2, SEZ6L, TNXB, GLDN, PDE7B, BCAS4, OLIG1, PRADC1, SRSF3, PDCL3, USP33, WNT3A, CNTN1, EYA4, TMEM184C, COG7, ANGPT2, PPP1R12B, DHRS2, RNF223, ANO4, WNT3, CTRC,
ATG7, MBLAC2, TXNDC15, CDSN, NLGN1, TMED7-TICAM2, H2BC26, TMTC4, LPCAT3, SLFN12L, GLRA3, MYOM2, TCP11L1, PTGER3, SLC5A11, PARS2, KEAP1, ITPKB, ENSG00000286192, KDM3B, CTSS, CRTC3, ABCB9, MCC, ESR1,
NMNAT1, NALF2, C19orf25, WNT6, NRXN3, POLR3K, TRIM59-IFT80, MMAA, EXOC6, CLPB, RPH3AL, SHPRH, CACNG4, STAT5A, ENSG00000284969, SIGLEC10, UBE2F-SCLY, PDGFB, ENSG00000289694, PPT2-EGFL8, MEGF11, INO80, UBE2L3, GRIK3, ZFHX2,
CDH8, EIF2B1, WNK3, RIMS2, ENOX1, PCDHGA5, ELMOD1, RFC1, CEP170, GPATCH2L, CD82, BRD3, RNF20, GNB5, CORO1A, TCAP, MGAT5, ENSG00000256825, MEN1, TRPV4, TTC32, MRI1, DEF8, OCLN, PIANP,
MAGI2, DMWD, FOLR2, SDR39U1, MRPS18C, ENSG00000288640, CTNND2, PMP22, ARL6IP5, WDR55, STRBP, DNAJC5B, KCNJ3, KATNB1, MCTS1, NFKBIE, PCMTD1, HTR2A, THBD, PELI2, ROS1, TLR7, TRIM63, STK3, TFAP2E,
APOB, TCAF1, STX17, PRICKLE2, LAMA2, GSS, MAP2, KCNQ2, PLA2G12A, PRRT4, CELF3, CDH13, RABEP2, SEC22A, GRIA2, C1QL1, ARHGAP9, ENSG00000273217, SLC46A1, ADARB1, TDRD3, HCCS, VDAC2, VPS37A, CSGALNACT1,
PGBD5, PDGFRA, GRM5, PSD4, SLC46A2, TET2, SULT4A1, GAL3ST2, PNLIPRP1, GPR179, SSH3, ITM2A, STX2, ACP1, PGAP4, ZNF766, GABBR1, CAB39L, GNAI1, PCDHGB6, PEAK1, ZNF654, NWD1, SLC29A3, ENOX2,
VPS54, CFAP418, UBE2D4, BARD1, PTGS1, TMEM108, ZBTB16, TSHR, APBA1, TTC23, BAIAP3, DACH1, CC2D2A, TENM3, SLX4, COL16A1, FUT9, COG4, TUBGCP5, NR3C1, AACS, ST3GAL5, FSTL5, CARS1, KIF7,
GDAP2, PLEKHF2, SRXN1, ENSG00000286165, NAT10, STON2, SLC6A14, ETFBKMT, KANSL1L, ERBB4, FGGY, AC132217.2, KAT14, INSYN2A, AFP, XYLB, ZBTB42, ENSG00000287856, CHADL, SATB1, ST18, PDE3B, GNPTAB, ENSG00000255339, VGLL4,
GPC6, UNC13B, NCAM2, ASB5, HNRNPA1L3, CYP2U1, DGKG, TMEM144, BRINP2, FOXJ3, UBE2L6, TWF2, IFT80, IFT52, ENSG00000258653, ARMC2, P2RX5, ACAT1, PMS1, SERPINA1, CHCHD6, AMPH, ESRRB, UNK, NAP1L2,
MAPDA, DCN, LRRC4, NEXMIF, SHMT1, MAT1A, AUTS2, ELAC1, PRMT1, CCKBR, SLC35F1, RCC1, TMEM50A, MAD1L1, ENSG00000258539, PIGZ, HACD4, PCDHB9, PIK3R3, YTHDC2, RARA, FKBP15, CNFN, SERP1, MAP3K3,
PARP2, SIGLEC15, YPEL3, DIPK2B, SEMA5B, ABCB7, IBA57, GFAP, SLC13A3, WIPF1, LGI1, COL20A1, LOC128092250, WDR54, LOC122455342, SETMAR, ENSG00000288258, PCDH11X, BAG5, UBALD1, RALGPS1, FKBPL, KIAA1549L, AGA, ALDH1L2,
ZNF17, ZFAT, PEX1, UGT1A4, CDK11A, WASHC2C, SLIT1, VCAM1, MDFIC, CBR4, TTC14, ARHGAP8, RASSF4, SLC38A6, ZNF483, CLIP3, MFSD2B, DEPTOR, CHCHD7, HMCN1, PLCL1, CCDC186, FAM237A, RNF13, SLC26A2,
LRRC24, MKKS, THOP1, CPNE6, IFT38, CUL3, ABCB8, SIRPB2, DRP2, DCC, MSH5-SAPCD1, MASTL, WDR5, COL3A1, DHX34, CNTN5, HPSE, WSCD2, GLS2, FAHD2B, UST, ARMCX3, RP2, SLC16A7, SCFD2,
SYNJ2, SLC2A12, PDE5A, RNF152, CREM, HS3ST2, TMCC3, TIA1, ENSG00000269403, GP1BB, TBCEL, ZFAND3, RPS27A, ENSG00000285953, RGS16, TRERF1, SCN2A, ENSG00000273154, SYK, SRP54, TBC1D9, PCDHGA8, GRM8, SKA2, PSMA3,
DHX57, TTLL7, HIRIP3, MARCHF2, HMGN3, MYO6, ACKR3, RB1CC1, FNDC10, CFAP54, IFI6, SOX6, KLHL25, RO60, NEIL2, ESS2, MAPK9, COL5A2, MATK, ELMO3, MAP3K1, PLAAT5, IL4R, JAKMIP3, FAH,
BORCS7, ENSG00000258728, TMEM161A, ENSG00000250264, DNM1, TPH1, H3-7, CLGN, SYNPO2L, B4GALT4, PTPRN, UNC13C, ART3, KCNC2, UNC45A, KCNAB1, SOS2, RIPOR3, TFB1M, MYCN, ZG16B, GPSM3, PKD1L1, GPR143, CEL,
ACACB, MAGEH1, GPR26, ROR2, ARL5A, INAFM2, TSHZ1, NRF1, FAM111A, LRRC45, TP53BP1, SERPINA3, LRRTM4, COQ8A, ENSG00000260371, SPTBN4, EXOSC4, EHD3, RIOX1, SELPLG, DCLRE1A, NCR3LG1, AMIGO3, PRR5-ARHGAP8, MAGEE1,
ACSL6, STON1, HERC6, XXYLT1, HCN1, CSF1R, PDE1B, CBLC, MED18, MIA-RAB4B, PCDHGB3, CRISPLD2, CCNI, JPH4, LRRTM2, ENSG00000287694, ABCA8, ZC3H14, COBL, PRLR, STARD3, PAK5, RAPGEF4, BCAT1, GPRASP2,
ANK2, TOP3A, LRFN1, PDE1A, CLDN23, FAT3, SNCA, NRCAM, TNFSF13B, SP140, MFNG, JAM2, GRIN2A, GALNT9, POLH, ENSG00000259132, RTCA, CDK14, HNRNPUL2-BSCL2, FGF20, CADM4, HOXC5, PI4K2B, MSS51, BBS1,
XPNPEP1, INO80B-WBP1, ANK3, RBM12B, ATP2C2, GDPD5, ELAVL2, TMEM35A, CAP2, MINDY2, MAOA, SLC12A8, DLK2, ENSG00000284626, DNAAF9, AEBP1, CD14, HIBCH, PRDM12, VDR, RNF145, ATRNL1, PCDH20, KREMEN2, MARCHF1,
KBTBD8, CCNY, SVOP, CEP20, EPB41L3, ASH2L, ICA1L, TRAF3, SRD5A3, PRSS12, TYSND1, ENSG00000254553, SDHAF4, PCDHGA7, CYP2J2, ZC3H11C, ENSG00000248235, PCDHB13, GMEB1, INTS7, CADM2, ALDOB, CCHCR1, CST6, ERMARD,
ACRBP, ASPG, CADM3, IGFBP5, TRMU, CD163, GARNL3, PCDHGA10, ZNF43, PHYHIP, PDHA1, LRRC25, NR4A2, PECAM1, KBTBD11-OT1, WDR24, RAB39A, AMER2, GRM3, CPLX2, TMEM248, SNX7, PTGR3, ENSG00000256349, TDP1,
FBXO6, PTCHD1, TXNDC17, ELOVL7, RAB5C, ENHO, PCDHB12, MRPL15, EPB41L5, CPLANE1, RAB26, ENSG00000257411, ARID3B, PRDM6, NCK1, ABHD13, SWAP70, ANAPC4, RABGEF1, VAMP5, GAS7, HOOK1, GPATCH1, FARS2, CEP15,
ADCYAP1R1, DIRAS1, STOML1, CTNNA3, WDR47, HMGCS2, CAMK2N1, NR1H2, ATP6V0A2, BLOC1S5-TXNDC5, PCDHGA2, TK2, GPHRA, CLASP2, ENSG00000203546, MEF2B, MOCOS, PCCA, ZNF25, LRRC55, GABRA4, VPS13B, SAMM50, SLC9A2, TMCO6,
DXO, TBC1D9B, SERPINB1, CLEC2D, RIN2, EPOR, KCNA4, DNAJC28, RNF216, YPEL5, BACE1, LDLRAP1, HPS6, NRN1, MGAT5B, DOP1A, IFTAP, NGDN, EXOC2, MRPL47, XYLT1, ADGRV1, SPCS2, SLC2A10, LOC128092246,
MSTO1, YEATS2, KLHDC7A, NFASC, MTMR9, ANK1, RSPO2, MECR, ADAT1, GPR161, PIGG, MYCBP, DDX50, ABCA5, EEF2K, SLCO5A1, NKAIN2, LHFPL6, ZSCAN18, PCDHGC5, HMGB1, ARK2C, ZNF548, SV2B, RAB11FIP4,
ENSG00000124593, PHAF1, BRINP3, SETD6, DHTKD1, NRGN, NAA35, SYNE3, SNX9, PCDHGA9, TRPS1, ACAP2, MARCHF9, MAD2L1BP, PCDHGA6, XYLT2, MLH3, PCDHA2, ZNF398, ALAD, ARPP21, NPAT, SERPING1, SNRPN, MAPK8IP1,
MAOB, CEMIP, TMTC1, DUOX1, FBXO7, POF1B, SLC26A6, DTNA, CCL7, AJM1, LTBP2, DAAM2, HMCN2, ZCCHC24, FBN3, ENSG00000285901, DGLUCY, CASP3, SEPTIN4, TMEM276, PPP4R3C, PLSCR3, PROM1, ZFYVE9, DDAH1,
CAND2, C1orf116, SCN3A, STAG3, PARVB, ITGA9, CAMK1D, ATRIP, DHRS4, SCRN3, NME3, MCAT, MCF2L2, TIPE2, GET1-SH3BGR, HECW1, EIF4E3, GLI3, SYT1, CR1L, TMEM39A, SYN1, SYNM, MYO10, RAP2A,
LDLRAD3, RNASE4, TBC1D30, LONRF2, TPGS1, MAGED1, CNOT2, ANGEL1, PSD, GALNT18, GPR155, SCLY, PABPC3, MYO16, SERPINB9, SLC16A10, OLFM3, B3GALT5, RADX, DUSP22, LMOD2, BSN, AGT, MAN2B1, ZDHHC20,
BBS2, CES1, ETV1, WDR89, GRHL1, TRAF1, ESCO1, ANKS1B, SOBP, CHCHD2, ANKRD65, ETV5, FOXA2, CD84, DOC2B, GPR119, OSBPL5, ATP9A, PCNT, CELSR1, TCF12, CFAP299, GGT5, MMP24, CEP41,
SH3GL2, LYRM7, TTC39C, PDGFRB, MARK3, ATXN7, EVX1, SYT5, PLA2G7, CNTNAP5, TMEM131, ATG2B, ZHX3, SLC6A17, ENSG00000261832, FOXG1, DENND2C, TTC9B, CXXC5, MBTD1, VPS9D1, ENSG00000288520, IFT172, CHST10, SEC61A2,
BBS4, CBLN4, ENSG00000285505, ANKRD36, NOCT, TSPAN2, MYORG, GRB10, CSRP1, ENSG00000272772, RBM46, TMEM47, CCDC28A, SQLE, USP4, BMPR2, BCAS1, PCOLCE, DNAJC30, ITGAV, CCDC90B, ADGRB1, NPAS2, WWP2, DNAJC22,
SPMIP6, OSBPL11, GPR12, ENSG00000268361, ENSG00000273398, NOS2, UNC79, ENSG00000284989, TIRAP, KIF5C, FOCAD, RAB5B, TDRD5, STAP2, PARP3, FAABTP, GAL3ST3, DDX28, TTC3, PCDHGA4, ENSG00000285589, CCDC71, ENSG00000285991, TBPL1, TYMP,
GRIA4, PELI1, ST8SIA3, BRF2, FGF9, PRORP, CDK5RAP2, STX7, TTLL5, RNF180, FHL5, FAM107A, CEPT1, BACC1, PCDHA13, DCAF16, TMEM170B, ST3GAL3, KCNV1, ETFB, KCNC1, ERMN, ANKS6, TWSG1, PCDH19,
HERC3, ELMO1, SAMHD1, DNAH7, DPP10, ENSG00000261582, RPS10-NUDT3, CAPN15, PALS2, ETNPPL, WDFY3, IQCB1, HADHB, ENO2, DOP1B, IP6K3, LHFPL4, BIVM, MAPT, UBE2QL1, UGGT2, SLC4A10, TRPM2, NWD2, CSRNP2,
ATXN7L1, DNHD1, CXXC1, OLIG2, KLHL5, PCDHA8, EPHX4, COG2, TMPPE, MUC6, MSH4, NAP1L4, RIMS4, STK24, CCDC177, THRB, RTN4RL2, TMEM209, NPRL3, FAM219B, STAT5B, MOG, TP63, ENSG00000267228, TRIM24,
ARAP1, ART1, NECTIN4, EXTL2, VANGL1, PML, MYOM1, ABCD3, SYP, LASP1NB, SIKE1, CHMP4C, KCND1, SNPH, COL6A3, SLC15A3, ENSG00000214265, TMEM50B, RENBP, INTS6L, PITPNA, RSRP1, B3GALT2, RFWD3, NLK,
TM7SF2, LHX4, TLL1, ENSG00000288695, ZFP28, GSG1L, PICK1, TMEM8B, LYPD5, SEMA3B, MDFI, ENSG00000258529, ETS2, LSM14B, ST6GALNAC6-1, KCNK12, RAB7B, CNDP2, ENSG00000290318, FBXO44, ALDH1L1, ATP1A2, PODN, TIGD3, RTN1,
NPB, INS-IGF2, CSNK1E, PCDH18, KCNN3, GABPA, VAC14, NCAN, LANCL3, KCNH7, ASRGL1, EIF5A2, THADA, EPB41L4A, TFF3, CRIPT, RHOJ, POTEJ, CXCL14, FGFR2, CNTFR, STXBP5L, KCNK10, PCLO, ATXN1,
ZCCHC12, CTTNBP2NL, DUOX2, RUNDC3B, SPIRE2, SPG7, PCDHA1, CAVIN2, R3HDM2, LDB1, FYB1, SLC1A2, P2RY1, ARPC1B, KCTD8, ZBTB5, GLUL, VAMP1, IFT22, SORBS1, RHOV, HDHD2, PCDHGC4, CPQ, SH3RF1,
AGAP2, CASR, KIAA1328, CENPW, GRIA1, ENSG00000282034, NOL3, ZC3H7B, TTC21B, PTPRM, AAK1, METTL25B, KALRN, MYH10, AL590560.2, YEATS4, TOR1A, RASGRF2, DNAJC6, GPR85, SLC24A3, PRKX, KCNJ9, CD37, FXN,
FKBP4, CHRDL1, ZZZ3, SPOPL, MATR3, RAB6A, LIG3, SLC16A6, PTPRT, MAN1A1, CROT, SPHK1, FBXL19, TARDBP, MSH5, WLS, THSD4, SORT1, GPC4, MYL6B, CNTLN, WAS, CBFA2T2, ZNF704, THRA,
HECTD2, MYT1L, ALG12, SAP130, ADGRA1, UBL3, PALM, NSUN3, LRP2, FILIP1, CABP1, PLAGL1, CDH6, UTY, PRXL2A, SKP1, COLEC12, SRPX, TMEM179, ACAD9, PCED1B, COL8A1, DIO2, MRPL55, BID,
CCDC25, CSMD1, ENGASE, NAAA, FCHO1, MID2, KYAT3, TOPBP1, MME, UNC5D, CCSER2, COL7A1, INPP4A, ENSG00000288721, POLE4, AMN1, CTSO, ENSG00000288894, TSPAN5, C14orf132, PIK3CG, CENATAC, TAF9B, TSSK6, STRADA,
ADGRB3, LOC128031835, IDS, A1CF, RASAL1, ATP6V0A1, SLC25A26, CABLES2, TSPAN6, HEATR3, GPBP1, ATP1A3, TTBK1, SEZ6, SPOCK2, ALDOA, GABRA2, MTA3, FANCB, H1-1, VPS28, FBXO16, KLHL24, EBPL, RSL24D1,
PMF1-BGLAP, SUSD4, UBXN10, ENSG00000285854, BTD, STAMBP, UBE2V2, UBE3A, EPHX2, SLC66A3, TMEM67, GDAP1L1, ATL1, SLC1A3, ARHGEF25, TRAK2, GIGYF2, KCNS1, KCNMB4, ZCCHC4, GPRC5B, COL12A1, ENSG00000290146, FCGBP, EDC3,
ENSG00000285218, FHIP1B, KLHL29, BACH2, ZFY, BORCS6, THRAP3, PANK2, ACY1, CNR1, TTC8, RHBDD3, FAM241B, CLPP, ANKRD27, ENSG00000197991, GTF2H4, PSMD4, CAMTA1, COG3, DCX, MARK1, SYNE4, FAM124A, DNMBP,
IL34, TASP1, EPS8, GALR3, CARNS1, ZNF485, PLTP, MRPS9, KCNE3, ELAPOR1, RGS17, NEUROG2, ADAMTSL3, CHD6, FIG4, KDM4D, RER1, LTAP1, FRY, SEPTIN5, LRRTM3, PALLD, SLC37A2, SCHIP1, ENSG00000272410,
TPTEP2-CSNK1E, ENSG00000288591, HPS3, FAM135B, FAM20B, REPS2, PI4KA, PDZD4, PDIA3, HEBP2, PKNOX1, ADAMTS14, F2RL3, CHST9, ATG4D, CSRNP3, TUT4, PCDHGB1, TMEM59L, SLC4A4, KLK10, APLP1, SLC43A3, MYRIP, WASF3,
CSRP3, UQCRC2, CTNNA2, ALS2, KDM3A, CRACD, TMTC2, SYTL2, GCA, SLC25A4, OLFML2A, CR1, SCN5A, RBP4, ADA2, PLPPR3, CKMT1B, SNURF, FBXL4, EFNA5, HMCES, ANP32B, LRRC42, COX17, INTS11,
PITPNC1, ARHGAP33, SUN1, PDK2, PATJ, RIC8B, MATN1, C17orf113, CHST15, NR2E1, TAF6, TRAPPC2, LMBRD2, KCTD12, CHRNA2, MAP1A, NPPC, GPR160, ABCG4, LRRC32, SERGEF, RHOBTB1, CATIP, NFRKB, NSL1,
ASPRV1, SIPA1L3, ARMCX4, OR2M3, ETS1, CPB1, PROM2, PRIMA1, IRAG1, SLC12A4, PPP6R2, PRDX5, NRK, PHACTR1, AKAP6, PRR13, PBLD, PAM, GOLGA6L9, ARHGAP20, SH2D3C, GDPGP1, ZBTB25, WHAMM, ALS2CL,
NOS1AP, ENSG00000272916, P2RX5-TAX1BP3, HSD17B11, WDR11, H2AC8, ENSG00000283189, AP4E1, PCSK7, ECI2, PLEKHG1, TUBGCP2, E2F6, B3GALNT1, TBX1, TM2D3, SMYD4, ENSG00000266202, EPHA5, COL2A1, UBL7, MACROD1, MARK2, HNRNPK, SOD2,
WDR31, ADCY2, INTS3, FBXL15, GTF2A1, ARHGEF17, ENSG00000250349, ZNF770, MICU3, ELOVL4, ZPR1, NDUFB5, BRAP, FUZ, MAP2K4, COL25A1, ANKH, HDAC5, NUAK1, GRTP1, SLC60A1, SUSD1, HNRNPM, CHST2, ZNF3,
KLHL12, PRAF2, CAB39, PCDHA4, CNTN3, STC1, CASKIN1, SLC6A11, LOC128031836, PLCH1, FYN, TMC7, CCDC92, AGFG2, ABTB3, CNTNAP2, ZMYM6, SRP9, MEGF10, EBF3, HAPLN4, KCNH1, NAGA, PAAF1, ERBIN,
STRA6, CDK5R1, TMEM150C, ARB2A, HTR1F, PTPN18, CHL1, TMOD1, NIF3L1, CBLB, IVD, ENSG00000241489, CCT8, H2BC13, PCDHGA3, STK16, DTWD1, SUMF1, TGIF2-RAB5IF, ECM1, GABRB3, HBP1, EGR3, DEDD2, NSUN7,
RAB6B, NECAB1, LPAR5, FMNL3, C6orf132, HS6ST2, OTUD1, CCDC112, AIG1, NUP93, SPATA20, MAP3K8, SLC37A1, PEX5L, KCNJ6, AK1, PCYT2, FAM78B, EFNB3, ZFYVE27, KCNA1, NUP210L, ZKSCAN8, POFUT2, ZBTB14,
KIF13B, TDRD7, CKMT2, INSC, HDAC2, TGFBRAP1, KIAA0408, LZTFL1, SBF2, ADAM17, ABHD18, TMEM121B, CYP2R1, PLCD4, GPS1, TLCD4, SFI1, TFF2, SOS1, SORCS3, ITSN1, HACL2, PIK3IP1, ITPK1, ANKRD34A,
NPNT, HDAC9, MANBA, UBOX5, GGT1, USP20, B3GNT8, ABCA9, SOWAHA, SLC7A3, ANKRD46, SESTD1

Targets supported by HITS-CLIP, Luciferase Reporter Assay (2):
- KDR (kinase insert domain receptor)
- TPPP3 (tubulin polymerization promoting protein family member 3)

microRNA: hsa-miR-16-5p
